# neurodevelopmental disorder with microcephaly, epilepsy, and hypomyelination

Organism: Homo sapiens
Source: GenCC gene-disease validity submissions

Genes (1):
- MTHFS (methenyltetrahydrofolate synthetase): strong (autosomal recessive, Labcorp Genetics (formerly Invitae)) PMID:30031689 PMID:31844630; strong (autosomal recessive, PanelApp Australia) PMID:22303332 PMID:30031689; supportive (autosomal recessive, Orphanet) PMID:30031689

Identifier: MONDO:0032705
